Organism: Homo sapiens
Source: KEA3, The Kinase Library library
Content: substrates predicted from peptide-array kinase motifs

Predicted substrates (791):
ZNF543, IL10RB, DAXX, IRX2, SMG1, GOLGA2, PLEKHA4, ARHGEF6, ATN1, SLC12A7, FGD1, BAG4, ITFG2, ZDHHC5, ITSN2, TFPT, RALGAPA2, TNK2, RBBP8NL, ASAP1, PPP1R3F, ZNF831, CHEK2, SYNM, PLEKHG2,
TAF1C, PLP1, FGD4, KAT2A, TLK1, YAP1, FBXO30, CHD3, AMOTL1, FGD3, WDR11, HASPIN, SCRIB, DOCK5, TRIM28, TROAP, TLR6, FANCI, MDC1, WASHC2C, NFKB2, CEP43, USP36, SPECC1L, ZNF460,
LDHA, AKNA, SART1, CFAP410, NHSL1, ARMC1, BIN2, PACRGL, YBX1, MARK3, DDX17, STK11, POM121C, HECTD3, CAMK2A, RICTOR, ZNF362, GGCX, PRKDC, ARHGAP17, NCOR2, KIF20A, ADAR, DYRK2, PAK4,
KIF2B, KPNA1, SRSF11, RNPC3, SAFB2, CDKN1A, MEX3A, NUAK2, HTT, ZNF408, FXYD3, PPP2R5D, PNPLA2, OCIAD1, CRYAA, ZBTB7A, ZNF805, DNAJC30, CAMSAP3, MAPT, FBXO42, RGPD2, MAPK11, ATXN2L, TADA2A,
WNK1, LPXN, CDC14A, TUBA3D, LARP1, CARMIL1, HMBOX1, MYLK2, CISD2, PAK1, PLEKHA5, ZNF148, DMWD, AGFG1, KRT18, STAG1, BAG6, TRIP12, TUBA3C, KLF2, MYBPH, FBXL6, PRPF6, DPYSL2, MEX3C,
SCAF4, PELI2, USP19, CCNE2, RIN1, MICALL1, EIF4G1, SAMD1, TACC3, GIGYF1, PARP3, IL6ST, CCDC88C, ABL1, KIF24, KMT2A, BAZ2B, RALGAPB, BCR, EGR1, FOXO1, SLC12A4, BBX, EDC4, BAP1,
SHROOM1, CCDC88A, SNX15, MGA, MTCL1, WBP1L, BNIP3L, FLNA, SIN3A, MAP3K4, HCK, RAMAC, CRTC2, RNF5, BUB1, DTL, RORA, RAD54L2, BRSK1, FARP1, ZNF611, RANGAP1, ZNF444, RAI1, NANOG,
PPP1R18, DENND1A, PLCL2, TANC1, FLNC, SHB, IRX5, KANK2, PRRC2A, PNPLA6, LATS2, TNS2, MARS1, SBF2, BRSK2, SCEL, VAC14, THRAP3, SRGAP3, NUP35, SPART, SYT7, WASHC2A, ZDHHC13, DSC3,
TSEN54, CIC, CORO1A, PAK6, EHMT2, KRT6C, SEC24C, ERBB2, NF1, COL6A5, ASNS, RANBP2, SETD1A, HDX, EIF4EBP2, ANK3, ITGB2, RPA2, PSMF1, LEMD3, KRT6A, ANKHD1, OPTN, FANCA, TMEM245,
TARDBP, ERICH2, RPSA, MED1, CDC25B, EP300, ZEB2, BRD4, SRRM2, RPL4, KCNA5, RBX1, DTNA, MFF, PHLDB2, CLASP2, ADD1, DES, NSD1, EPB41L2, CDC25A, EEF1D, MRTFB, RGL2, MED16,
RAB13, USP24, JMJD1C, CBLB, MCM10, NOTCH1, TMEM214, PEAK1, FUS, MAP4K1, ATXN1L, FOXL2, MYCT1, PHACTR2, ICE1, RBMS1, TAOK1, TUBA1A, CTNND1, CDR2L, NDUFS5, GEMIN5, ARGLU1, CHAF1B, ZYX,
TUBA1B, INTS1, HNRNPK, MPIG6B, KIF13A, CENPI, PUM1, DDHD1, RIN3, CCDC6, PRAG1, KHSRP, SUGP2, HDAC7, NCAPG2, RELA, MACF1, MAP7D1, SRF, MKI67, ARHGAP21, DDX21, SOS1, GTSE1, MTF1,
FBXO38, FHOD1, THEMIS2, PALMD, TLE3, AP1M1, HDAC4, PNKP, TUBA4A, CAMK2B, EYA3, SFRP4, DMTN, ABI1, FAM110A, CCNE1, SHANK3, MECP2, GUCY1A2, PPP2R5C, ITPRID2, AAK1, LMO7, ZNF264, SIPA1L3,
ZSCAN12, CHAF1A, TRPM7, CD320, PEX1, SNAP23, PRKAA1, MISP, SLC12A1, GIPC1, SRRM1, SAMD4B, SFPQ, MAMLD1, RPRD2, VWA5B2, PRDX1, SAV1, TMC8, CACNB1, MAPK1, BCL2, SIK2, PXN, PKP4,
KIAA1328, STK24, CCDC9, SCARB2, TCOF1, NUAK1, ARHGAP39, EIF2AK2, IRS1, APC, NR1I3, CCDC61, SENP3, ORC1, MAST2, RBMXL1, TYSND1, CAP1, SYNJ1, PASK, RGPD1, ATP2B1, CTTN, PARP10, KRT8,
SRCAP, NAV3, TFG, XRCC5, WAC, DKC1, FBXO46, PDLIM7, TENT5D, MCRIP2, ANAPC1, ELF1, BCORL1, PDLIM4, HERC1, BLTP1, CLEC14A, MAP3K7, BORA, DIDO1, EP400, ATXN2, MEX3D, GPATCH2, RABEPK,
AMER1, TP63, WASF2, ACLY, PPP1R12C, FUBP1, SGIP1, SH3PXD2B, KIAA1671, NOTCH3, JRK, LSM14A, CEP135, KAT7, LPIN2, PRKAA2, BLM, NHERF2, RITA1, YJU2B, NEDD1, EPS15, EAF1, ZNF608, DNM1L,
BRD2, ARHGEF2, PIP5K1C, ITGB7, HCFC1, PELI1, RAPGEF6, ILK, DAB2, MINK1, AK2, SEC61B, KHDRBS1, LMNA, CDC5L, TRIM25, PRMT5, MTSS2, THOC2, BUB1B, PPP1CC, AP3D1, PARVA, SIK3, HEXIM2,
CBARP, AURKA, PRKG1, CAMKK1, TICRR, AGAP3, G3BP1, PRLR, SYT6, NAV2, COBL, RAB5A, CCAR2, KCNQ1, KNOP1, ANK1, CNOT2, EIF4EBP1, TUBA1C, MIEF1, HSPB1, TSC1, CDKL5, CCT7, NES,
FCHO2, ANKRD12, MED15, CAMSAP2, TNRC18, CDCA7, PURA, BABAM1, MCRIP1, CCDC85C, HEATR5A, NFIC, TTN, PRRC2B, MYCBP2, AURKB, ARHGAP29, PHF12, PYGO2, ZNF335, TRRAP, AKAP13, FERMT3, PHLDB1, TNS1,
MIDEAS, TENM4, UBR4, NUSAP1, MYL2, VPS13B, PTPN18, ARAF, HS1BP3, EPS15L1, ACD, CYTIP, EIF4G2, LRRK2, TSHZ1, GPRIN1, PPAN, EPS8L1, PPFIBP2, RPS20, EIF4EBP3, KMT2C, LUZP1, QKI, CA3,
GCM1, SNRK, CDT1, SETD1B, TBC1D2B, RREB1, GSK3A, TMEM151A, RGPD4, EIF2AK4, SHCBP1, DOCK7, FBLIM1, CNOT12, NUFIP2, CCDC71, SORBS2, TMIGD2, GPX1, WEE1, EEF1G, ZC3H10, JPH1, ODF2, ESYT2,
DBP, CEP131, DOCK10, LIMCH1, SPAG5, CDC7, AFDN, H2AX, NCAPD3, CLASRP, RAF1, CLDN3, RIF1, DOCK1, ULK1, TCF12, PHACTR4, DENND1B, ADD3, BICDL2, SKA3, MAST3, ZMYND8, RPL18, RBMS2,
PRDX5, FASTKD4, ZNF318, GIT1, TGIF2, PPAN-P2RY11, KMT2D, PPIP5K1, TMUB1, CACTIN, EPN3, ARVCF, SLCO4A1, GARRE1, FOXK1, PARK7, EEF1A1, FCGR2A, AKT1S1, RIMS2, VIM, SORBS3, NONO, RBMX, PNCK,
PRR15, NYAP2, TSPYL1, TRUB1, ZNF316, CARMIL2, NHSL3, IKBKB, DDX6, SNTB1, MYH9, EPC1, USP48, FOXC2, RGPD6, ARPP21, SLC4A2, ANKRD13D, JPH2, PABPN1, KANSL1, PCYT1A, GABBR1, INAVA, CASKIN1,
TMEM236, SSX2IP, MTA2, CSTB, INCENP, GAPDH, SLC12A2, ERBIN, MAPK14, NR2F1, PLEKHA7, MELK, SP100, CLIP1, MAP3K11, MAP3K1, RBM14, DVL3, ERCC6L, MAGEA11, RSRC2, DBN1, SLC6A8, IL16, RSF1,
SF1, VIRMA, PSMB8, GTF2F1, APTX, FBRSL1, RUNX1T1, MAP4, ECT2, RELL1, ETV3, TADA3, MAPRE2, RPS23, SF3B1, PSMB1, GAK, UBASH3B, CDK3, CHAMP1, PRR36, TNRC6B, ALX1, FOXO4, ITPKB,
TIRAP, NUMB, DUS3L, RPL23A, MRTFA, POU3F2, TDRD7, MANEAL, CALD1, LIN28B, ZBTB14, BICD2, EPHA3, RAP1GAP, TMEM201, NR3C1, MAP3K3, ITGB4, CDCA8, ITGA2B, MAP1A, CENPC, CAMK2D, SOX5, CEP350,
ELOA, KMT2B, PLEC, CD19, DDX10, PROM1, EDNRA, XRN2, SSH2, ALX4, HAUS6, ZNF217, TRIM24, PPM1G, STAC2, GPKOW, NFATC2, FLNB, SH3PXD2A, ZMYM4, UBR5, TRIM29, KLF10, NCOA3, NACA,
NELFA, MAGI3, MTSS1, SRA1, CSNK1D, PDE3A, EGFR, NCDN, TBC1D5, ZBTB40, SETD2, RASAL3, LYST, E4F1, LATS1, CCDC9B, PDK1, FAM117B, BCL11B, SYNPO, PELP1, NAP1L4, CCNL1, SIK1, CASS4,
RGPD5, AMOTL2, PUF60, CLCN7, MTMR4, TSC2, ZNF600, TUBA3E, ROCK1, PCNT, MYH14, MEPCE, SMCR8, TOPORS, PRDM2, CLDN18, NUMA1, PALLD, NOSTRIN, EOMES, MPLKIP, TOR1AIP1, ALDH2, ZNF609, PHLPP1,
SP1, RPA1, ESS2, ZNF503, HRH1, ZNF106, PNPO, MAPK3, CREB3L1, MBTD1, SCAF8, ZNF384, TSC22D4, ZNF687, ZC3H13, SMAD4

Kinase: LKB1 (serine/threonine kinase 11)
